ptrf
Homo sapiens, Harmonizome dataset GeneRIF Biological Term Annotations

polymerase I and transcript release factor. This gene encodes a protein that enables the dissociation of paused ternary polymerase I transcription complexes from the 3' end of pre-rRNA transcripts. This protein regulates rRNA transcription by promoting the dissociation of transcription complexes and the reinitiation of polymerase I on nascent rRNA transcripts. This protein also localizes to caveolae at the plasma membrane and is thought to play a critical role in the formation of caveolae and the stabilization of caveolins. This protein translocates from caveolae to the cytoplasm after insulin stimulation. Caveolae contain truncated forms of this protein and may be the site of phosphorylation-dependent proteolysis. This protein is also thought to modify lipid metabolism and insulin-regulated gene expression. Mutations in this gene result in a disorder characterized by generalized lipodystrophy and muscular dystrophy. [provided by RefSeq, Nov 2009] (NCBI Entrez Gene Database, 284119)

Set type: biological term
Association: gene-biological term associations from literature-supported statements describing functions of genes
Measurement: association by literature curation

Genes (8):
BAG3, CAVIN1, CAVIN3, EGFR, KRAS, MATR3, TCAP, TRIM72
